Organism: Homo sapiens
Source: Harmonizome dataset GeneRIF Biological Term Annotations
Set type: biological term
Association: gene-biological term associations from literature-supported statements describing functions of genes
Measurement: association by literature curation

Genes (16):
- AIRE (autoimmune regulator)
- APOH (apolipoprotein H)
- CFTR (CF transmembrane conductance regulator)
- CHIT1 (chitinase 1)
- ERCC2 (ERCC excision repair 2, TFIIH core complex helicase subunit)
- F5 (coagulation factor V)
- FGFR1 (fibroblast growth factor receptor 1)
- GJB2 (gap junction protein beta 2)
- GJB6 (gap junction protein beta 6)
- HBB (hemoglobin subunit beta)
- HFE (homeostatic iron regulator)
- MTHFR (methylenetetrahydrofolate reductase)
- MYOC (myocilin)
- OGG1 (8-oxoguanine DNA glycosylase)
- PGR (progesterone receptor)
- SERPINE1 (serpin family E member 1)

Gene list: heterozygosis
